Organism: Homo sapiens
Source: Enrichr library DisGeNET
Set type: genes associated with a disease
Resource: https://www.disgenet.org

Genes (22):
CACNA1A, SLC16A2, SLC20A2, SLC6A8, SLC46A1, SUCLA2, KIF5A, ACO2, UQCRQ, CACNA1D, AUH, ALDH18A1, NDE1, UBA5, PDGFRB, UBQLN2, FOXG1, SLC17A5, TRAPPC11, PDGFB, SMPD1, TWNK

Gene set: Athetosis
